Autophagy
Rattus norvegicus, Reactome, Enrichment Map gene sets

Identifier: R-RNO-9612973.1
Note: members projected from human orthologs

Genes (108):
Ambra1, Arl13b, Atg10, Atg101, Atg12, Atg13, Atg14, Atg16l1, Atg16l2, Atg3, Atg4a, Atg4b, Atg4c, Atg4d, Atg5, Atg7, Atg9a, Atg9b, Atm, Becn1, Cetn1, Cftr, Chmp2a, Chmp2b, Chmp3,
Chmp4b, Chmp4c, Chmp6, Chmp7, Csnk2a1, Csnk2a2, Csnk2b, Dync1h1, Dync1i1, Dync1i2, Dync1li1, Dync1li2, Dynll1, Dynll2, ENSRNOG00000066475, Fundc1, Gabarap, Gabarapl1, Gabarapl2, Ift88, Lamtor1, Lamtor3, Lamtor4, Lamtor5, Map1lc3a,
Map1lc3b, Mfn1, Mfn2, Mlst8, Mterf3, Mtmr14, Mtmr3, Mtor, Nbr1, Optn, Park7, Pcnt, Pex5, Pgam5, Pik3c3, Pik3r4, Pink1, Prkaa1, Prkab1, Prkab2, Prkag1, Prkag2, Prkag3, Prkn, Rb1cc1,
Rheb, Rps27a, Rptor, Rraga, Rragb, Rragc, Rragd, Slc38a9, Sqstm1, Src, Tbk1, Tomm20, Tomm22, Tomm40, Tomm5, Tomm7, Tomm70, Tsc1, Tsc2, Ubb, Ubbl1, Ubc, Ube2v1l1, Ulk1, Usp30,
Uvrag, Vdac1, Vdac2, Vdac3, Wdr45, Wdr45b, Wipi1, Wipi2
